# exploration behavior

Organism: Homo sapiens
Source: Harmonizome dataset GO Biological Process Annotations 2015
Set type: biological process

The specific behavior of an organism in response to a novel environment or stimulus. (Gene Ontology, GO_0035640)

Genes (19):
ABL2, CRH, JPH3, SHANK2, TNR, ATXN3L, PRKCE, NLGN2, LRRTM1, DLG4, CHL1, LRRK2, HTR1A, CRHR1, AGTR2, LSAMP, CHRNA4, ITGA3, GIP

Link: http://amigo.geneontology.org/amigo/term/GO:0035640
